Organism: Homo sapiens
Source: ChEA3 tissue library, innate immunity
Content: genes co-expressed with the factor in samples of this tissue

Co-expressed genes (300):
NGLY1, AC005086.3, TYW5, PCDHGB8P, SPATA1, CLUHP3, RP11-820K3.2, ARL17B, GALR1, TPH2, ZNF773, SAMD15, TACR2, FGD5P1, HOGA1, COBLL1, SLC1A6, SBSPON, TRIM22, ZC3H12B, KLK10, RBM48, POLR1HASP, CYP4B1, SIDT1,
DNAH2, THAP6, ASAH2B, NIFKP4, BTNL9, KLK11, HELB, AC002429.5, RP11-147I3.1, ZNF726, CHRM5, BET1, ACTR3C, NMUR1, PUS10, MTERF1, CACNB2, CECR7, FBXO24, ZNF429, SLC5A5, PCDHGA8, SH2D3A, MDM4, CNGB1,
C5orf63, CA13, NME8, C6orf141, TMEM213, NPIPB8, SLFN12L, PARP11, BMP3, CARINH, CASP10, WHAMMP3, AL365202.1, GALNT3, UPK1B, ZNF233, SYCP1, ZNF567, SYNE3, ENDOD1, CTD-2554C21.2, RP11-208P4.1, LCN15, ADGRG5, DPY19L1P1,
EPPIN, TMEM105, DUSP11, NPAP1, SPDYE21, SLC2A11, VSTM4, STX17, DELEC1, GSTM2, CFAP97D1, SP100, GLB1L3, ACAP1, CFAP107, TRAPPC3L, ETF1P2, IL12A, HERPUD1, RP13-130D24.1, RABGAP1L, TIMM23B, ZNF660, IRAG2, DCLRE1C,
AP005901.1, CTB-167G5.6, RP11-570L14.1, MYCBPAP, NOSTRIN, OR51E2, ZNF665, RHEX, IQCB2P, KCTD19, AC068044.1, C8orf34, AC008072.1, FAM227B, IMMP1L, PRLHR, KCNK3, TSGA13, RUBCN, RP11-526D8.11, LURAP1, NLRP8, ZNF141, CTD-2026D20.3, NOS3,
DMKN, XXBAC-BPG181B23.6, CYP27C1, REDIC1, HMGB1P17, NUGGC, CYP3A43, TCAF2, CFAP221, ACP7, RBM14-RBM4, CCDC83, APOC4, RP11-551L14.4, LINC03042, RMC1, OFD1, GRAMD2B, VWA5B1, SLC6A20, CCNB3P1, PRDM5, CIBAR2, ZNF774, DGKE,
ABRAXAS1, RSBN1L, AC079753.4, PTGES3L, GS1-124K5.2, CCDC91, IL18RAP, EXOSC9, CBX3P2, IL5RA, NMI, C4BPB, POLN, KCNAB3, RP11-58E21.1, OR8S1, C3orf52, DDX52, GCFC2, AL023806.1, ZNF394, ASB4, KIN, SLC26A8, TENT4A,
PMCHL1, ZNF273, OLA1P3, ANKRD20A19P, IRF9, KIR3DX1, CSTL1, AP4S1, GP2, NGDN, MIOX, AC004076.7, SUN3, MAB21L4, FSD2, TBCC, STMND1, TTC39A, PHF11, KLF17, WHAMMP2, RP11-515E23.1, KIF6, ZG16, IQANK1,
IYD, PLPP2, IKZF3, RNF115, CDC14A, CFAP92, INO80C, SLC52A1, LRRC10, NT5C3A, NWD1, USP18, SEC14L6, PNPT1, ZNF506, FBXO48, ZNF385C, TRIM69, USP9YP4, PNLIPRP1, RP11-308D16.2, NR5A2, RP11-451F14.1, ALG1L2, ZFP42,
CCDC196, KCNA7, ACSBG1, TEX13C, C12orf60, PABIR3, HTN1, CABP4, HCG4P11, ABHD18, STMN1P1, SMU1, AC079199.2, SMYD4, FNDC9, NCOA7, RP11-77H9.1, PPIAP21, TIPIN, TRIM5, ARHGAP15, FUT1, FAM153A, DDX60, PKD1L2,
FLG2, STAMBPL1, TSPAN10, ZNF490, HYKK, RP11-29O13.1, PDE11A, SAXO5, YWHAQP5, CRYM, ZNF519, MAS1, BEST3, ZNF672, POLR3C, DDX18P1, TLR7, SHLD2P3, DLEU1, FAM9B, ZNF626, LDHAL6CP, GOLGA6L1, DUSP5, PATE4,
ANKRD49, PLXDC1, SLC25A41, AC016549.1, CRIPTO3, UNC13C, CCL28, KLRD1, CALM2P2, OR7D2, FHIT, C3orf38, ASPA, GPR26, WARS1P1, RP1-228H13.1, HERC5, LYPD8, RAB3IP, IFIT3, ABCA10, C2orf81, MYLK4, SHISA9, GUSBP5

Transcription factor: ESR2 (estrogen receptor 2)
